microRNA set: negative regulation of nucleotide-binding oligomerization domain containing 2 signaling pathway (GO:0070433)
Species: Homo sapiens
Database: miEAA, GO Annotations indirect mature

microRNAs (45):
- hsa-miR-8081
- hsa-miR-7154-5p
- hsa-miR-183-5p
- hsa-miR-6819-3p
- hsa-miR-3666
- hsa-miR-3977
- hsa-miR-130a-5p
- hsa-miR-3672
- hsa-miR-200c-3p
- hsa-miR-141-3p
- hsa-miR-200b-3p
- hsa-miR-130a-3p
- hsa-miR-130b-3p
- hsa-miR-433-3p
- hsa-miR-1183
- hsa-miR-195-3p
- hsa-miR-301b-3p
- hsa-miR-155-5p
- hsa-miR-873-3p
- hsa-miR-6877-3p
- hsa-miR-26b-5p
- hsa-miR-200a-3p
- hsa-miR-429
- hsa-miR-6848-3p
- hsa-miR-7159-3p
- hsa-miR-5197-3p
- hsa-miR-33a-5p
- hsa-miR-6740-3p
- hsa-miR-6843-3p
- hsa-miR-23a-3p
- hsa-miR-488-3p
- hsa-miR-454-3p
- hsa-miR-32-5p
- hsa-miR-181a-5p
- hsa-miR-301a-3p
- hsa-miR-6864-3p
- hsa-miR-4295
- hsa-miR-624-3p
- hsa-miR-23c
- hsa-miR-23b-3p
- hsa-miR-4635
- hsa-miR-16-2-3p
- hsa-miR-1-3p
- hsa-miR-4662a-3p
- hsa-miR-877-3p
